Gene set: COLO678_LARGE_INTESTINE
Species: Homo sapiens
Database: Harmonizome dataset CCLE Cell Line Proteomics
Description: Colon Adenocarcinoma cell line (Cancer Cell Line Encyclopedia)
Link: https://depmap.org/portal/cell_line/COLO678_LARGE_INTESTINE
Set type: cell line
Association: gene-cell line associations by differential expression of genes across cell lines
Measurement: protein expression by mass spectrometry

Genes (304):
UBAC2, CSPG4, DHRS4, UPP1, CDCA7L, URGCP, FKBP2, ADGRL2, MTERF1, WDR12, HECA, CSN2, DNAJB4, EPB41L5, FIZ1, ISCA2, AHCYL1, ASB6, TMPPE, AKR1C1, NUDT9, VPS54, CLCN6, KPNA3, SLC25A52,
JPH1, HAX1, TPCN1, UBE2N, USF1, DR1, TLE5, DDX19A, BET1, KAT6B, SLC25A20, TMEM132A, BTF3L4, LSP1, SOD3, TFPI, CSNK1A1, RPS6KA2, ALDOC, ATP5ME, ATPAF2, POLR1G, PLXNA1, ZCCHC8, LYPLAL1,
CYB5R4, SMPDL3A, PHYKPL, COMMD5, ASPH, SFT2D2, CA1, RRP36, APEX2, APOE, RPS10, DERL2, CPT2, UNC45A, TARS3, ELK1, UBR5, SHCBP1, CCT3, CHAC2, ATIC, FAM241A, ENTPD6, NDUFAF4, CLK2,
IFT57, HLA-DMB, YAE1, STAG2, SFI1, BZW2, AIFM1, ACP2, TSLIG1, SASH3, AKAP12, ATG2B, ABT1, SLC43A3, ATG14, CEP78, FITM2, FGFR2, DNAAF5, CCDC97, NFATC2IP, ASXL3, CYP27A1, BMP2K, DHRS9,
SHOC2, HFE, MMAB, MPI, RPS27A, CENPL, TRIM36, CAPRIN1, CLDN7, SPCS3, CCN3, MEGF8, CD44, ATG4B, UBIAD1, TAF1C, PPP4R3B, MIEF1, PGM2, TOR1AIP2, DCAF7, PAPSS2, PSMD11, TCEA2, PARP1,
BPNT1, SLC29A3, PTPA, PIMREG, DSE, ESPN, MORC2, UBE2L3, CAD, SVBP, SEC24C, SEC22B, ORC3, ZNF770, IP6K1, PSMD1, MRPL44, POLM, GNAO1, SELENOO, DNPH1, CUL5, STXBP4, PUS1, SDHD,
PRR14L, AKTIP, UAP1, EIF4G2, SETD5, SEC31A, NPC2, NT5DC1, CASP7, RESF1, XRN2, TRANK1, HARS1, CLDN6, DAD1, TCEANC2, GPATCH1, SLPI, TRAF4, ACTR3, CLASP1, INAVA, GPBP1, TUBB6, HNRNPH1,
ITGBL1, CCNC, SSH2, UBP1, EBAG9, PPA1, RPS15, ALDH18A1, H4C1, WDR53, SMAD4, TXNDC17, MAP3K5, MMUT, NVL, SMC1A, ULBP3, MITF, THOC7, LMNB1, WDR44, RBBP4, RUVBL1, MTX3, DEFA6,
OASL, GOLGA2, RINT1, ZYX, RBCK1, KIF7, PDE4D, DPH7, TSPAN3, PMS1, SCN11A, SNRPE, TRIO, LCP1, ACTR10, STX4, AAAS, RNF149, CALD1, TMEM127, SMARCC1, RBM3, UTP20, EPB41L4B, GNAQ,
PFKL, MAN2B1, UHRF2, IFT54, CENPN, PRSS8, RTN4IP1, PLOD3, HSD17B10, CBX3, GBP2, DCLK3, P4HTM, PTGS1, HSPA8, OGDH, LAMB3, HIF1AN, LARP4B, WDR62, GABPA, PRKCB, LYSMD2, MED22, DACH1,
MRC2, NUDT19, AP2S1, ZFYVE16, RIPK4, ANKMY2, FYB1, SYNCRIP, DNTTIP1, CTNNBIP1, HMGB1, MIX23, KIAA0586, NOTCH1, C1orf122, OTUD4, QPRT, ACTN1, MINDY1, NDUFA3, GTPBP10, AMMECR1, HABP2, KITLG, KGD4,
PITX1, AIF1, RPS26, COPS7A, CCDC82, RBMXL3, KHSRP, OFD1, PHF14, ZNF777, STK25, USP15, CORO6, ZNF638, ELOVL1, DCAF8, AS3MT, NDOR1, CREG1, CCDC117, CDK11A, YIPF1, SEPTIN8, NUMA1, SPRED2,
RBMXL2, FAM193B, ANKS1B, ACAD8
